microRNA set: NONHSAG037693
Species: Homo sapiens
Database: miEAA, NPInter mature

microRNAs (2):
hsa-miR-425-5p hsa-miR-9-5p
